Organism: Homo sapiens
Source: TFLink, small- and large-scale evidence (part 3 of 4)

Targets, continued:
CHIC2, GMPS, RAB11B, SCFD1, ADSS1, CCDC191, GTPBP3, MS4A2, FOXO3, BHLHE40, EOGT, POLB, ATG14, PIK3C2A, BRK1, GSDMD, CDKL3, HDAC11, MLLT10, MAP4K2, MCAM, U2SURP, HSPD1, ZNF493, ZSCAN5A,
MAPRE1, RAD21L1, ERG28, SPO11, PVALB, SYNC, DDX42, HOXC9, MYOM2, PEBP4, ZNF440, SCFD2, OSGIN1, ZNF682, ARHGEF28, ATP6V1H, FAM120A, ABCA5, RABGAP1, TNFRSF1B, PCYT1A, CEBPA, SATB2, H2BC11, CC2D1B,
FGFR1, MKLN1, ZNF582, SNRK, CARD19, H2AC11, GCA, GUCD1, TCF4, ALAS1, LRP12, REXO2, TSLIG3B, ZNF224, GPLD1, RTN1, MAF1, SFI1, FKRP, AHNAK2, MAP2K2, TMEM68, MYBL1, CEL, RNF19B,
OR8D1, IFIT2, C5orf63, RTCB, IGLV3-1, MTLN, SCGN, GLRX2, GIN1, TRPM1, HPR, PAK6, LOC402624, SPAG16, ALOX5, NFKB2, CSF3R, ADNP2, SLC7A6OS, TAF15, FIBCD1, FAM227A, RAPGEF2, NDST1, TPRKB,
SMG7, SRSF3, DEPDC4, GFPT2, PRICKLE3, CSRNP2, IL17RA, ORC5, RNASE4, COX14, PHTF2, KCNA7, DDX6, TMEM156, FASN, METTL23, MFSD2B, JRKL, EIF2A, TRADD, CARMIL2, MFGE8, MB21D2, STX6, ANAPC13,
NUBPL, C1orf159, PEX19, KIF13A, COA4, IFI35, ATP6V1G2, MRPL48, RASGRP4, VLDLR, FLNC, ZCCHC14, PPFIA1, NAA20, UBE2D1, PIGS, ZNF624, UBR7, TPD52L1, NR4A1, ZNF585B, CYB561A3, NFS1, BCL7C, GOLGA5,
FAM171A2, UBE2G2, BICDL1, MSRB2, SMCR8, TNFAIP1, PIP5K1A, SHD, DNM2, APH1B, KDM5A, CCDC24, ABCB6, HEXD, FIGN, ZNF845, SUV39H1, RNF207, STIP1, RUFY1, SLC12A3, SQSTM1, ARPC3, HOMEZ, MPHOSPH6,
HOMER1, HEMK1, ACOT13, ARFGAP3, PRSS2, ELK3, CMTR1, TUFT1, UAP1L1, MTIF3, GFY, AKAP17A, IL23A, GPR17, RHEBL1, MFAP1, STX10, APMAP, CR1L, HUNK, LAMB1, DNAI4, CHLSN, ZDHHC24, TSR1,
PTPA, ATP9B, ZNF611, SMG9, SHC1, VSIG10, SH3RF2, TOMM5, CLCF1, PSEN2, LYL1, DSTYK, ACSM4, RFESD, NUDCD2, NARS2, MVD, WIPF1, C2CD5, COLGALT1, CT55, TPM4, CARNMT1, SPART, ASXL1,
TRIM14, BTG3, PLCB3, EXOC2, TEP1, SLC35G6, CHCHD6, OXA1L, CNOT8, TRAF2, SOST, PLEKHG1, TRIM33, ATF6B, ATXN3, NOL12, TMEM134, RMI1, CEMIP2, UNK, NBPF14, SERPINB6, PNPLA8, CYC1, DSCC1,
SUOX, WWP1, CYP2S1, SPG7, STX7, SLC26A8, TEX30, PSMC1, CCDC121, DEDD2, RHAG, NCBP1, GPR157, ATP6V1E2, COIL, LAMB2, YBX3, TEKT3, IFNAR1, PDAP1, NPHP1, GTF3C2, TIGD1, VARS2, NT5C3B,
EIF3A, TMEM237, EPB41L4B, PEX10, FAM32A, MOK, JAKMIP1, RBP5, C5, TMEM221, CLINT1, CHAMP1, RCAN1, SCPEP1, KHNYN, LHX6, CNGA4, WNT5B, RBM43, MAN2C1, MYO1A, ZNF608, H1-10, OAZ1, CHCHD2,
GLO1, FOXO6, SLC39A11, RNF103, ATP7B, PALD1, GDF15, NKAIN4, PAIP2, DNAAF11, PCSK4, CBX6, SPINK4, ILF3, PRPSAP1, PHF2, KLF14, ERAL1, SF3A3, RAD9A, TPGS2, CAPS2, LRSAM1, DAPK2, DRC12,
CDC42EP4, FOLR3, SLC15A4, SHROOM1, INTS4, ZNF20, BATF2, ZNF764, IQCN, METTL9, PTOV1, ZNF385C, AEN, TRMT13, NACA, LYN, MCUB, NINJ1, SMNDC1, CD68, CCDC85C, PIK3CG, EGLN1, STARD5, TBXA2R,
EAF1, USP16, PTH1R, PARD3, ILKAP, ARL5A, CDHR2, DCPH1, COL7A1, AP1M1, CUL9, CNST, PCNX4, SMC2, PROX1, EMC6, SPATA1, WBP1, EVL, LY9, GOLM2, BCKDHA, FGFR3, PLXNB3, SLC2A4,
DENND2D, DERL3, RHOB, SLC25A5, AJUBA, IMPACT, VIRMA, PARP14, ASRGL1, CFAP410, HCFC1, ZNF277, IMMP2L, GYS1, FKBP1A, RIMS3, UFL1, TMEM132A, TRIP12, ZNF230, TES, COL27A1, HSD17B12, METAP1D, ETV2,
HBQ1, TNFRSF18, COPE, ID1, NHSL1, PEAK1, INPP4A, RBM23, EDN2, AAMDC, LZTFL1, GJD4, TSNAX, SCLT1, ZNF805, FGR, WEE1, CEP85L, SENP3-EIF4A1, TOB1, C3orf86P, RIDA, TRBV4-1, DNAJC19, PPP4C,
ZNF655, PIM2, RUFY2, PGM2L1, CFAP36, NUP98, USP2, MAP3K5, VCP, NLRP12, PCDH1, PCGF6, RASSF4, PANO1, VGLL4, POFUT1, CRYM, PCDHGB7, BAX, VPS9D1, MRPL18, GGH, RSPO4, BEST3, RNASE7,
TLK2, GALNT6, USP10, ASH1L, FMC1, RAB5B, SEC11C, FLOT2, EMC3, MAN1A1, IFITM2, PPP5D1P, MTHFS, MRGBP, IGLV2-14, HIPK2, MYH10, PCSK1, ZBED8, TBL1XR1, NOXO1, TFAP2A, DCAF8, CXCL1, PDZK1,
ZNF649, TRMO, WIPF2, LEMD3, ARCN1, HSF2, PWWP2A, PITRM1, TRMT5, CLTC, BFAR, HSP90AB1, HEATR3, UBE2V1, RTKN2, MBD6, TMEM245, P2RX6, VTI1B, ZGPAT, FBXO36, IRF2BPL, TDRD7, PRH1, PTPDC1,
ITPRIPL1, CEBPZOS, ZFAND1, EIF4G1, TRMT44, AKAP19, LOXHD1, CSRP1, TTLL7, UBALD1, E2F3, PAAF1, SNRPD1, ITPRID2, ZNF106, WSB2, DRAP1, AKR1A1, PODNL1, ABHD6, ADGRG3, LTBP1, WDR91, C19orf84, HMOX2,
TRAF3, LIN7B, CD19, CIC, HNRNPDL, ICMT, EMP1, FAM124A, CIZ1, CDNF, PMF1, DENND10, AHSA1, PIP4P1, SLC75A1, MTF1, ZNF554, KCNA2, ARPC5, DDIT4, CELA2A, GRK5, TSACC, PPM1B, FLYWCH2,
ARHGEF18, HPF1, SNAPC3, SLC3A2, SLC30A6, FRMD4A, C1GALT1C1, VEZF1, LMF2, BLOC1S1, HS3ST4, RHBDD1, GNAL, DALRD3, RB1, CARINH, ADSL, SLC26A9, NUSAP1, RTEL1, STXBP1, C16orf54, WASHC3, KCNH4, NTAQ1,
DCTN5, AHCYL2, SET, KIAA1958, FAM178B, CHD3, GRB2, PEDS1-UBE2V1, NOG, POLR1G, RABGEF1, PLXNB2, CCDC18, EIF4A2, HNRNPC, GBX1, NSG2, ANG, PPM1A, NPLOC4, FGF5, LIFR, BTBD19, TDG, LEKR1,
FMR1, PDLIM5, MILR1, IFT25, SUMF2, C1orf174, SPATA7, TRUB1, HEXIM2, CCDC7, SETD6, BRD1, NDOR1, PTPMT1, CRPPA, CHMP1A, TIMM8A, RABL6, MBTPS1, IL23R, DLX4, MAN1B1, MAGOHB, PXYLP1, NPM2,
RAD54L, MYLK3, PECR, USP54, RCBTB2, RPS8, AIDA, SEMA6B, SP6, ZNF736, KIF18A, MAD2L1BP, SEPTIN9, ANKRD40CL, NAV1, CFAP52, APBB3, ELOF1, USP15, BUD23, EOLA2, RILP, LCMT1, ZW10, RPL19,
SLC26A3, CDADC1, EIF3H, DNAJC6, DSG2, SERF2, CNNM2, ADGRL1, NELFE, CD8A, INPP5B, CPS1, DHTKD1, HLA-F, PUS3, CCDC61, CRKL, CHD6, HINT3, MESD, EPB41L5, ADCK1, PITHD1, CLK4, CD3D,
MIIP, TRIM28, KCNJ14, PGAP6, PARPBP, PRG2, MPZ, IFRD2, ANO6, SLC2A1, HECA, QSOX1, BARHL1, APEX2, HSD11B2, ARHGDIA, ZNF823, IGFBP1, ZNF451, DNAJB6, RNGTT, NABP2, PLEKHG2, PRR13, PLCL1,
PLAAT4, URGCP, H1-0, YTHDF3, MFHAS1, DLG2, METTL14, VARS1, CRLF3, SYT3, TSLIG3C, AACS, MAMLD1, TRIM34, NDRG2, IL36R, PSAP, ZSCAN2, ETF1, MXD1, HJURP, KCNN4, RAP2C, CCIN, PARG,
NCKAP1L, TAFA2, BTBD9, EEPD1, SCAF1, NAA16, MEGF9, ANTXRL, TMEM50B, CPED1, GUCY2D, TOM1, SERINC4, IPO9, KDM3A, ADRA1D, HDHD3, SSBP3, GPR132, SIRT4, ERCC8, TSC22D3, RPS25, MMADHC, FUOM,
BRI3, ANKRD6, HDHD2, COMMD1, FAM171B, FKBP15, ABITRAM, FICD, UGT8, DHX40, ALG10, PTCD1, CAPRIN1, DNAJC28, PDPR, PLAT, PTDSS1, ADGRE2, GORASP2, ATP5MF-PTCD1, CLK1, SERINC2, EGLN2, PRKCZ, RBM20,
MOB1A, SH3BP5L, RNF14, THEM6, PIGO, COL16A1, KMT2B, ANKRD23, C2orf15, FNBP1, PSME4, MMP26, SCN2A, THPO, TRMT10B, ANKRA2, RNF151, AXIN1, COQ4, RDH14, HMSD, KRCC1, PHOSPHO2, NUP50, DHX32,
CFAP298, SLC46A2, PRPF8, TMEM147, ARL2, MGAT4B, LHFPL5, DHFR, C1orf74, PELP1, C2orf42, PABIR1, ADRB1, CEP41, FRY, VPS4B, PUF60, ESPL1, FGF22, NAAA, DNAH6, JMJD4, GGA1, TTBK1, PGAP1,
EXOSC7, TIMM21, RIIAD1, CHI3L2, SOWAHC, PCNX3, BORCS7, ATPAF1, PHKB, ZNHIT1, FTL, ME2, KDM4C, TOP6BL, TAC3, CPQ, CHD2, NONO, C6orf136, PPA2, RTN4R, SEPTIN10, RRAGA, ZNF714, ARB2A,
RAD1, GXYLT1, PHF13, DIMT1, RNPC3, ZNF653, CCDC42, SARM1, SCN3A, ZMYM5, MARK3, ADAP2, ILRUN, FAT1, L3MBTL3, PRDM4, SVBP, TBX21, ZWINT, NDUFAB1, SNX7, ATP6AP2, SPSB3, ZNF384, HIRA,
MOGS, RASIP1, ACTG1, CHST15, TMEM123, TUBD1, ZNF324B, WNT7B, SAMD11, NQO1, FAM181B, ECE1, ELF1, SYT7, SERPINE1, MOCS3, SFXN3, AGAP3, GVQW3, MYO9B, MRPL33, TRIM6-TRIM34, NOL9, SLC25A40, LTN1,
ATN1, PCCA, SLC16A5, ALS2, USP14, EBP, GAL, RELB, ACOX2, FSIP1, TRIM63, BUB1B, PLAC1, GLT8D1, ATP5MC2, GPR107, IGFBP3, TM2D1, PLEKHA2, SULF2, POLA1, CDKN3, AMPD3, SPAG9, CHMP4C,
PRR5, WAS, TMEM143, UBE2W, CAPN14, ALG10B, MED17, HECTD3, HSPB9, FSTL3, WARS1, EXOSC6, ZNF473, CLCN3, ZNF12, WDR76, BRF2, SLC40A1, MICAL1, HOOK3, CEACAM21, ITCH, SEC24D, IFI6, UIMC1,
CSGALNACT2, GAPDH, ZNF821, IBTK, SARAF, ACTA2, DDX18, SYNGR4, ST8SIA4, LMNB1, LANCL1, RING1, KLHL42, NAT14, ZNF335, REPS2, LARP4, ACTR10, NECTIN1, TSLIG1, FCRLB, EHD3, EIF3F, TMEM42, RSPH6A,
CLDN23, NXPH3, LGR5, YARS2, BCKDK, FZD1, DDX39A, PNMA1, SUSD4, NOD1, DDX10, SLC22A15, RPP40, HSPA13, PLPP6, SLC7A11, RHBDD2, SYVN1, CHRNA5, SLC4A5, SERINC5, MR1, OCIAD2, EFCAB5, TLE4,
PIP4K2C, PALM2AKAP2, ARRDC3, LRCH3, SEC14L1, VCF2, GMFB, PURA, ATP2A2, FBXO8, NIPA1, R3HDM2, RBM4, MYCL, PCBP2, RANBP3, GFM2, PTCH1, CPNE4, ENTPD7, SPTBN5, YIF1B, DCTPP1, SRSF9, ALOX12B,
POP5, ACOT11, SCAND3, PTCD3, PXK, ZBTB9, TOPORS, MICOS10, MANF, CDC26, ATP11A, GMNN, NME5, RAB4B, KLK1, GMDS, TBCE, NDUFB9, UNC5B, MRC2, ZNF621, GIT2, AMD1, LTV1, BTBD1,
NEK10, FIS1, GTF2IRD1, XRN1, MRPL19, TRPA1, RNF144B, NACC2, FBXW11, KLHL8, SMIM13, NEK9, EEF1E1, EGFL7, TNFAIP2, IER5, MDK, ZC3H8, TRIM68, FXYD7, LDLRAP1, H1-5, NGDN, INO80B-WBP1, SLC9A7,
ITPR3, ASPNAT, NOAZFP, SEPTIN7, PLCB1, BIRC3, SPIN3, ARHGAP1, SMC3, PPP1R12C, CATSPERG, RPS6, ZNF250, TMEM248, DCBLD2, PDE7A, TEX2, ABRAXAS1, MMACHC, RHOF, EFCAB7, OLFM2, ZYG11A, SUMF1, MED8,
ERMAP, SIGMAR1, PAPSS2, APTX, KCTD17, FKSG49, VSTM4, RPS3A, DPP8, ABTB1, USP11, TGFB3, BAIAP2, HAAO, LINGO1, POLR2F, SULT1A1, ICE1, TXNDC16, HPCAL1, PCMT1, ARHGEF19, INTS6L, GTPBP8, ESR1,
PRRC2C, WDR77, ZBTB46, HBM, FOXJ2, ORAI3, RPF2, RESF1, TMCC3, HELZ2, AASDHPPT, ARHGAP28, NFYA, SUSD6, AGTPBP1, AARS1, SIX5, ERC1, ADAMTS10, TSPAN33, S100A6, ADGRV1, APRT, PIGM, NCAPD2,
ERFL, GNAQ, ZCCHC8, C1GALT1, CPPED1, CNP, CINP, CORO2A, ASB3, DARS1, HTATSF1, USP22, RAP1A, USF1, WIZ, ZNF586, ARL6IP5, MED13L, ZBTB1, KIAA0753, GALNT12, PNKD, RAB11FIP3, H2AX, ADGB,
TARBP2, USP30, SGF29, MON2, SYNGAP1, ARF3, TTI2, ANKRD16, MCM3AP, RPIA, EBAG9, SLC20A1, CNPY3, BCCIP, HMGA1, RB1CC1, MAF, FERMT3, LST1, H2AZ1, MIER3, INAFM2, CRNKL1, ITM2C, WNT10A,
ING1, STARD3, HIRIP3, SRSF1, CAPN10, NFE2L2, SEMA3F, ARFGAP2, EIF2B3, VPS18, DENND1C, DCTN6, PUS10, CAVIN2, FRMD6, ALPK1, PON2, ACTN3, PIP4P2, DNAJC4, SIKE1, LTA4H, GPR32, SVOP, ODF1,
TMOD1, ADNP, COPS6, DEPP1, CFAP144, CLDN6, ATG7, TPH2, ARL6IP6, SEM1, UFM1, ACSM1, HS1BP3, NOSTRIN, TLCD2, SLC35G2, ELMO2, PCGF1, FHOD3, SASH3, SLC66A2, MAFG, ENKD1, PALS2, MLX,
MYOM1, DPH5, ZCCHC12, CCM2L, HERC6, HSDL2, ZNF425, TTC39A, MOV10L1, JPT2, LNPK, HSD17B8, TRIR, LCA5L, PRTN3, DDX20, MS4A4E, SUSD1, USP32, RAB1A, BOD1L1, MAN1C1, UHRF2, ACAA1, CNNM4,
POLR1D, ANKRD53, SHLD2, ZNF786, TMEM217, INO80C, SMIM20, NDUFA2, SLC30A1, DPF2, SMC6, DDX55, AQP8, CHIT1, LDHB, TOM1L2, KDM2A, USP5, VHL, SETX, ZNF28, TNK1, CIMAP1B, CCR7, SYTL1,
HROB, MZB1, NUDT16, FDXR, PDK1, GEMIN2, PADI2, CYRIA, ESCO2, ATXN1L, BBS1, NEDD4, ZNF547, CCDC12, RAP1GAP, STON2, PDE6D, GINS2, PRKCI, LGMN, BCKDHB, TSSC4, NFXL1, MARS2, KCTD12,
SUPT6H, KCNQ5, ALG3, GRM2, SCP2, UBR2, SP9, MITF, RBBP5, SEMA6C, NUP160, ARMH1, DNA2, CCDC85B, CD320, NCDN, PPP2R5C, SH3PXD2B, FOXH1, ATPAF2, SPACA9, LRCH4, FAM53C, PPP1R3C, SRM,
CIAPIN1, SPRED2, HOXB5, GSK3B, ZNF142, ATG10, DSTN, BHLHA9, YAP1, COX8A, ISLR2, TKFC, CAPN2, VRK2, TIMM8B, SMG1, EIF4B, EIF2S1, PTPRM, FAM241B, CRTAP, FAM234B, ABCC4, VSIR, TERF1,
SLC9A5, MRPL43, NAA35, MCCC2, TMED3, MCU, HELT, LRRIQ1, HECTD2, CRTC3, TRAPPC2B, MRPL41, PIM1, KAT2B, NAA25, ACYP1, ISL2, ACSF2, DMPK, RBM47, TMEM11, WRNIP1, RBM45, ANAPC1, QKI,
ZDHHC12, MAP3K7, MTMR11, TRBV11-3, FZD9, SLC27A5, CBLB, SLC66A1, GPN1, MDS2, ARHGAP11B, HTRA2, MPC1, SLC25A15, CDC42EP1, DKC1, ECI1, YPEL2, SLC51A, WDFY1, BCR, ADAMTS14, SLBP, CTCFL, ZCCHC4,
KNOP1, DAXX, PLA2G12A, POLR1F, TASP1, HSPE1, TSHR, IL1B, NUS1, HEATR4, ZNF417, DLX1, SLC38A7, MSRB1, C1orf216, PRMT1, FRA10AC1, TMEM231, RPS6KA2, ELOVL6, ANKFN1, BEND3, IGKV3-20, WSB1, CEP57L1,
MISFA, FST, AZU1, SYNE2, C17orf113, MSL1, EIF1B, CALHM2, NOC2L, ZNF35, CHP2, CPSF2, MED27, ADORA3, FYB1, POLR2A, CTPS1, PLCD1, C1orf232, ALPL, P2RX1, RRP1, FAM135A, N4BP2L2, HOXC10,
STXBP3, GOLGA2, CES2, EIF5B, WDR59, PSMA3, CKB, ITPK1, MAPK7, P2RY6, SLC38A2, FNBP1L, DOCK8-AS1, LRAT, ARHGEF7, ACBD3, POLR3G, TRAPPC3, RWDD2B, RALGPS2, MIPEP, NCAPH2, HSPBAP1, KRT19, ERO1A,
PCM1, CCDC82, PLPP3, SLC38A6, CNIH1, ZNF766, ARID1B, EPB41L1, LSM10, RAP1GDS1, CELF3, TRIM39, STT3B, OCA2, KITLG, MCRS1, TRAF3IP3, DDIT3, ZNF438, VTN, ZNF730, MSI1, RAD17, BIRC6, LMBRD1,
DHRSX, ARHGEF39, C19orf12, RIOK2, ALG8, SNIP1, TGM2, HMGXB3, PLP2, FAM177A1, ZNF236, BCL2L12, P2RX3, TAF6, INTS11, SLC68A1, SKA1, ANKRD24, NR4A3, KIF3A, KRABD4, CFDP1, VPS45, STK38L, CSF1,
GTF2I, ACACA, SRSF6, KDM8, AGGF1, JPT1, MXI1, SH2D7, GFI1B, RBM7, SULT2A1, NRL, PRR3, MAVS, ZNF286B, ZFAND2A, CARD8, SNAP23, TNFRSF19, SNAPC5, FBXO15, GZMA, AGFG2, SPATC1L, LIN7C,
CCAR2, ZNF789, DUSP5, VAT1, BMP2K, HEPACAM2, DPP7, BRI3BP, PLEKHG4, GPR19, LRIG2, AP4E1, PFDN2, CYBC1, TENT4A, MRPL22, NDUFS3, SYNE1, INTS6, FOXS1, CABLES2, ST8SIA6, BBLN, CASP9, FHIP2A,
WRAP53, AK7, SLC37A1, SIRT3, CSNK1G1, FZD4, SCG5, PPIE, LRRC75B, CUL4B, SEPHS2, DLST, RFC2, NMT1, MLEC, BMPR1A, ZNF808, B4GALNT4, MAP4K3, NIBAN1, PDCD2, GPR180, B4GALT6, SLC35E2A, FBXL19,
KGD4, NADSYN1, RECK, CATSPERE, ZNF34, MCEE, RAI14, ID2, STN1, SLTM, SOCS4, ADAM28, NT5DC1, CSTF1, TP53BP1, TNFSF15, IFT70A, FOXN4, DNAJC2, NCAPH, SDHAF3, TRAPPC6B, UBA7, NTS, CIPC,
SNX10, FSCN2, NBL1, OSBPL8, ALDOA, SEMA4C, MAD1L1, PSEN1, NACAD, SPTB, ZBTB24, KPNA3, SEPSECS, PLPBP, CNTNAP2, TNFRSF14, TRIB2, CASKIN2, MIR9-1HG, MOB3A, TOR1A, TMEM191B, PLPP7, NFIL3, SYNJ2BP-COX16,
YWHAB, SLC5A11, ANO10, CPT1B, TBPL1, ZNF513, BIRC7, MID1, NDUFB11, FAM222B, TMUB1, ING5, WIPF3, OXSM, MEIG1, RPS2, PPP1R35, CXXC1, SPPL2B, HAS2, PIN4, FAM13A, ATF3, ZNF573, BCAR3,
PLEKHG7, TP53, AP3M2, E2F1, CEP192, TMEM128, SIRT7, RAD23A, SUPT7L, TMEM222, CD300LG, INSIG2, MISP3, LPCAT1, HCCS, MED26, PSMG1, ARRB1, DEPDC1B, OXR1, KCNN1, NADK, CDC73, ANKRD34A, DOCK1,
MORF4L1, SRGAP2C, IGF1R, OSBPL3, EHMT2, TGIF1, PCED1A, TUT1, WDR13, NT5C2, MARCHF3, RSRC1, SAP30, ST3GAL1, TRIM37, OPHN1, DNAH5, CWF19L2, FECH, SERTAD1, NCKAP5L, TEX9, CYB5A, SAMD4A, TTLL1,
FAM149A, IL36B, DHX36, HBS1L, RCL1, TRIM26, TM9SF1, HLCS, ELK4, ZNF775, SYMPK, BORCS7-ASMT, ZNF565, IKBIP, BAIAP3, PSTK, SFSWAP, TYK2, NPR2, RAC2, DYNC2I1, STAG3, TIPIN, TOP3B, SPAG7,
IER2, ATOX1, KCNC1, HACD2, HGH1, IL1R1, NUDT14, RNF138, PDCD10, KHK, TXNL4B, PLEKHA4, EPG5, UBA3, UBLCP1, MRPL58, REV3L, SON, KIF22, ROGDI, DCTN1, IL4R, TZMP1, RPL3, DENND1A,
C8orf33, AURKAIP1, KLHL29, LRP6, PPP1R3F, TWF1, PTGS1, PAX6, FBXO38, EIF2AK4, DEMA1, NSMCE1, UHMK1, ABCC3, REV1, ATP5PD, RAG1, TENT5A, METTL13, RGS1, CHURC1, ADAT2, PPP1R14A, TPMT, PPP1R21,
TVP23B, MRE11, EHHADH, TLCD4, SLC35A4, GDI2, PLEKHA6, RPA1, E2F2, ZC2HC1A, ZNHIT6, TLR1, PRPF38B, PPP1R15A, TMEM185B, URI1, EDN1, PDCD11, JCHAIN, MTPAP, KIF3C, FBXO24, HCLS1, CAMLG, SEC61G,
QRICH1, RNF10, PIGP, ALOX5AP, USB1, GFOD1, CEP72, AKAP9, B3GNT4, P4HA1, SAE1, IKBKB, SSRP1, SANBR, HAPSTR1, KLHL6, ERCC6, ANK3, AUH, CACFD1, CCDC74A, TOMM22, MCCC1, CHKB, SH2B3,
RO60, UMODL1, INKA2, MTG2, MZT2B, PTPN23, ACSL4, CORO1C, MOB4, GARIN2, GON4L, PODN, DOCK6, SLC5A2, BAHCC1, CFAP99, COLEC11, H3C1, TRAJ23, ATG4B, PLIN3, PPP1R26, AKAP10, CREM, SOD2,
CEP120, OCIAD1, SOCS7, TIMM44, NTNG2, SUFU, TRNP1, XPO7, ALDH9A1, YEATS2, ZCCHC7, FAM53A, ARG2, EGFR, SOX8, IGF2BP2, ZNF525, GRK1, NFATC3, CANX, IGLV6-57, DIABLO, COQ2, PPP4R2, TSC22D2,
RTBDN, RAB43, PSPH, TMEM33, POLR2L, NR1D2, WBP2, SEC22A, PAIP1, SCYL1, ZNF134, ATG2B, SSBP2, BST2, CCNB1IP1, PIK3C2B, RAB3A, DOP1B, EDEM3, IL17RD, ZFP14, GALNT2, PYCARD, KLK8, SLC25A25,
RAB36, CEP68, RIC1, HYCC2, TTC21A, COPS5, ESS2, PLEKHH1, VKORC1, BIK, CPSF6, ARGLU1, STAG1, PDHA1, PLSCR3, NUDT9, TROAP, RPL17, MMP19, ERAP1, NMT2, TMEM265, PRKN, SYT9, ZNF354B,
RBBP7, NXN, PGD, ZNF668, ATP5F1C, TEDC2, CCDC93, LDLR, FIG4, ERBB3, PPM1J, TMEM60, TUBB2A, CCDC39, KLHL12, OAS3, SMAD6, DRAM2, GTSE1, IFNAR2, TOP2A, ATP8A2, DDX50, KLHL41, GPANK1,
BTG2, CRHR1, MCFD2, LRRFIP1, ASDURF, CTSZ, TRMT11, PKD1, NAMPT, ALG11, PIERCE1, ABI3, HECTD1, TCERG1, UBXN10, C18orf54, ZSCAN31, CBARP, FAM78B, ISX, ABCA2, CBX8, RDH10, SMCHD1, MMS22L,
THRAP3, PHF11, SLC50A1, UACA, COPS7A, CLIC4, AFG3L2, BLOC1S5-TXNDC5, NOB1, BBS12, EN1, CARD9, METRN, TRGV8, SORD, EEF1AKMT4-ECE2, MEAK7, SPSB1, SSBP1, ZBTB22, CALR3, JTB, GATAD2B, MXD3, RMDN3,
SARS2, MYOM3, RUBCNL, GNB3, TMEM167A, KLF1, SRSF2, TWF2, DDRGK1, TRIM61, CPD, TRIM32, GOLIM4, UPF3A, COPG2, GPS2, ZFPM2, FADD, ZNF148, TMEM107, MESP2, DNALI1, MTERF2, PPM1F, DDB1,
CAV1, KAT7, ZNF436, ELK1, PMM2, GXYLT2, TSNAXIP1, GTPBP10, SLC38A8, UHRF1, SEMA3B, ZNF320, TFEB, NPAS4, RPS9, DCAF1, PTGDS, PHB2, PPP1R14C, SLC35F5, ADAM22, VAPA, MSN, ZBTB38, EEF1A2,
GLRX5, NPY1R, SHMT1, LDAF1, METTL25, ITGAE, LILRB3, NRF1, LIG4, PSMG3, DENND1B, PAFAH1B1, CMBL, LCP1, FBXO32, CFL1, TBL1X, NRSN2, TRPM4, GNPNAT1, ETV4, SRGAP2, TPP2, WDR75, CAPRIN2,
ATP5MC1, PRKRIP1, ACADS, MRPS15, MGAT5B, ZBTB26, LENG8, CMIP, EID2, CHST12, TOMM40L, KRABD5, ANGPTL4, NDUFA5, GRIN2B, CD2BP2, OOSP1, MFNG, EPSTI1, CAPN15, PRSS50, PITX3, ETAA1, CDR2, ICAM1,
XRCC6, RAB14, HES4, EIF3J, PARP16, ZNF709, DDX11, FAM120C, TPRG1L, PTGES2, SRI, WNK2, MOSPD3, CDH24, CSNK2A1, SIGLEC6, PRKCH, DNMT3B, ASCC1, CENATAC, ECHDC2, NUDT1, VPS28, TC2N, ZNF407,
WDSUB1, SNAP91, VPS13C, DIP2A, EXO1, ANKHD1-EIF4EBP3, FAM219B, LAMA5, PHIP, NHLRC4, GNB4, C3, UBE2L6, LRATD2, SLC25A6, IMPA2, CNOT1, RWDD2A, TM4SF19, RBM10, WSCD1, NAPEPLD, CFAP43, SAGE1, PTGER4,
CAPS, METTL2B, NOTUM, GAS2L3, ZNF254, ATAD3B, MED19, ABCD3, SRSF7, DOCK4, CHD9, CHID1, ZNF316, HACL2, CYP51A1, C19orf47, CCDC63, DGKH, NFKB1, SYT14, HELLS, KCNK1, KDSR, TRIM66, PM20D1,
HARS2, ATL2, ZDHHC18, TPST2, RAB20, SYNJ1, FBXO46, POFUT3, VAX2, RNFT2, USPL1, TANC1, SUCLG1, KANK3, FBXL3, HSP90B1, RBM38, TMEM268, FANK1, NFE2L3, OTX1, CFAP73, KIFC2, ATXN7L2, PAXIP1,
TRMT112, ZNF229, CD63, PPP1R10, CDC42EP5, SUMO1, TESC, BICD2, CLP1, UQCC5, ZSWIM7, DAPK1, MYC, TSR3, PAPOLG, RBL2, LRP10, OPN3, RASGEF1A, THNSL2, CDH16, CACNA1E, CALB1, ZFP37, ALOXE3,
RAB11FIP2, LSM3, LURAP1L, RNF183, RNF145, TRMT10A, SSU72, UBXN2A, KIF18B, ROCK1, RAD52, EDC3, ROCK2, GTPBP2, NPDC1, BLM, STUB1, KLHL28, EPC2, RPL7, TET3, RSBN1, ASCC3, CCDC71, NEO1,
SYT10, HSD11B1L, SETD1B, NSUN3, COG5, YJU2, METTL4, WDR5, GOSR2, CBX1, GOLGA8B, LZTS3, DGKQ, PLAUR, TMEM175, TMEM272, FXR1, TOR3A, C17orf75, PCBD1, CTH, CLSPN, STRN4, TFPI, RPS23,
GABPB1, RPS17, MSH6, DOK2, NEUROD4, XPO6, YJU2B, ZNHIT3, MAPK8IP1, N4BP3, STT3A, ZNF414, SDR39U1, DDX60, FANCC, MGAT2, HIGD2B, SACK1A, ICAM4, B4GALT7, TMEM52, TMEM127, SLF1, CUEDC2, RGS16,
INTS3, DDX52, OARD1, QTMAN, TBL2, NECTIN2, SUGP1, MPND, CCDC106, TMEM182, OSER1, CCNP, DHX8, ZSCAN21, TSC22D1, ESPNL, SRSF5, CHRND, CDKN2A, PNOC, TAFA5, NSD3, GRHL1, MRPL44, ADD2,
CCDC40, HIPK3, TTLL9, VAC14, TMEM219, SPTBN4, ARHGEF37, ATF5, TOB2, ZNF16, CCDC167, ZNF483, PHGDH, SKP2, ZHX1-C8orf76, CPOX, ZSWIM1, ADAMTS9, CWC22, NPC1, EHBP1, TSEN2, MTFR1, CISH, TMEM116,
ZNF347, MTMR10, ZNF770, PRUNE2, PFN1, ZNF548, CFAP74, TRIM65, GMEB1, MFN1, PHOSPHO1, HSPBP1, DCAF13, KIF4A, NAA40, CHRAC1, ENKUR, COTL1, TENT5B, SETDB2, EWSR1, SMPD3, ERBB2, EEF2KMT, USP12,
FGD4, ATP6V0E1, CMPK2, CGB2, BOLA3, RIPOR3, FXR2, KLRG1, PGPEP1, ADI1, PC, GCGR, NIPBL, AKR1E2, E2F5, SNRNP48, ROR2, FOSB, BLTP2, MICAL3, KRR1, PKLR, TMEM87B, ZNF311, ARHGAP18,
WNK4, TSEN34, OSTF1, MPP3, ALDH3B1, C1D, FCGR2A, NUDT17, CUL3, FBXO30, BCL6B, SOCS5, ULK3, ATG4C, ZNF630, AKR1B1, SLC7A6, SLC45A2, RPS4X, APOL1, TMEM135, C8orf76, ACTR8, MND1, TRIM6,
WDR4, SBNO1, JMY, ALDH7A1, ERGIC2, MAN2A2, CERCAM, ZNF37A, THYN1, JMJD6, SH3BGRL3, ZNF774, FAM221B, CYTH1, FHL3, INPP5E, TPD52L2, HMX3, PCK2, PLEKHM1, IQSEC3, C1orf53, NLRP1, TAP2, RUNX2,
UBALD2, IDI1, RASGRP3, AFTPH, PRPS2, BRINP3, MRI1, ZNF107, POLDIP3, BCL9, CRY1, TMEM65, DTD2, FH, RAP1GAP2, MNS1, CAMK2A, LRRC57, PDE4C, MAD2L2, NELFCD, NACC1, TDRD3, SF3A2, CD24,
WDR5B, CYP4F3, PNKP, MAFK, DBT, THOC6, PABIR3, ALKBH2, EAPP, SHF, UBAC1, NUDCD1, ZCCHC17, RNF44, GNB2, TTC27, FOXP1, MMP9, CDK2, CCDC9B, BROX, TRAPPC10, NDRG4, SLIRP, ERI3,
BTG1, MUC12, FKSG62, ANKRD35, KIF27, NUBP2, THAP2, DYRK4, TTC8, SCMH1, YIPF4, ISOC1, HJV, DENND5A, PRR18, MEX3A, MEIS3, KLC4, ANKRD54, AP2A1, RAB5C, CCDC88C, CATIP, TUSC3, SLC12A2,
RUNX1, CDR2L, CCDC6, ZBTB3, TBX1, SUDS3, CCNO, MED30, ZKSCAN8, TJP1, CXCR3, OR10S1, ZNF575, ZNF671, SMIM10L1, DACT1, CA13, MAPK8IP3, SLC17A7, HSPG2, TMEM121, ANKS3, TRAJ7, MAP3K1, LRRC42,
SIRAL2, GPRC5B, ZNF596, PRMT6, CCNJL, ZNF841, PELI2, SFN, SLC2A9, CDT1, RAB3IL1, RPL6, MED1, INO80E, SPSB2, RBM33, PNPLA1, PLG, TNK2, POMZP3, AKAP6, SERTAD3, FHAD1, PPIF, LOC114841037,
ZNF773, PGC, TYW1, OSBPL6, NHERF1, KLHDC3, MAPKAPK2, ARFGAP1, TRMT1, LRWD1, PTRH2, AP2S1, JRK, TCF12, ZBTB18, SERINC3, SLC26A4, TLN1, CKAP5, ERP44, ETS2, FGD2, MYB, YY1AP1, EPB41L4A,
SLC10A4, SPAG17, DEDD, PLA2G6, UQCC1, ZBTB17, KPNB1, GNAI3, ZC2HC1C, R3HDM1, NEDD1, BIN1, DNAJC13, CCDC134, DRG2, CIB2, MAX, FAM24B, TSPAN3, DUS4L, TIMM10B, TSSK6, DCTN2, IL20, ANO5,
GPX5, SEC24B, PEX13, UBE2D3, RIMS1, PPP2R2A, TRIP13, RAD54B, IRAK1, VSNL1, VPS26A, MTA3, FMNL1, MXRA7, LYVE1, ZNF253, HIP1, PARD6A, ADGRG1, NPL, SLC12A8, TELO2, PASK, GNA12, TWNK,
DDX60L, NR5A1, SPOCK3, GSTO1, GAL3ST4, CNOT4, PTPN21, RABGGTA, POU3F1, HOXB4, AKAP13, CCDC13, S100Z, CHPF, SMIM3, GOLGA3, GAB3, CREG1, LIG3, KIF2A, POU6F1, KLF2, F12, RSPH14, NIP7,
INTS13, PLAU, KIAA0232, CLTB, MED9, PLXDC1, ZFX, CNRIP1, ZNF14, FAM168B, ZMIZ1, EVI5L, KRT79, DDI2, PDGFB, SPATA24, NT5C3A, UBXN11, MYNN, AKIRIN1, TBC1D31, P4HA2, TRIM67, UCHL5, ZFP69B,
ACOT9, PDE3B, RNF4, SIX1, CDK14, AMER3, DNAJC22, PPP2R5E, RCOR1, ZBTB41, PI16, STOM, ATP5MJ, KLF15, PPP5C, ARHGAP31, PPTC7, MAEA, HSPA4L, CHCHD4, RC3H1, RALA, CGB1, OBSCN-AS1, TMEM100,
CPAP, SRD5A3, ZNF569, NME9, RNF40, PDIK1L, PHAX, CTU2, UVRAG, EXOSC10, SSMEM1, ZNF467, SAP130, KRT77, DEPTOR, SKA2, VDAC2, CCHCR1, RASGRF1, TCTN2, OXNAD1, TRDV3, KCNQ4, APC, IL12RB1,
PKD2L2, EFHB, SLC39A9, FGF9, DUSP18, RDH13, NCR1, TMEM266, MGST3, STK17B, ATP11B, SMIM7, PLPPR2, NBAS, SPRYD4, COX18, GAREM2, HIPK1, OLFML2B, TSG101, FIZ1, BAMBI, IGLV4-60, RACK1, CFAP299,
MBOAT4, FCER2, SMARCA5, AKT1S1, SF3B3, UBL3, UFC1, ZNF705A, NUF2, RTL8C, CABLES1, ASAP2, INKA1, EXOC6B, MPIG6B, CFTR, SRP72, TP53INP1, KDM4D, DUSP1, GPR37, PARP2, CEP162, HHIP, USP49,
CD226, ZNF410, CACNA1A, DMWD, XPO5, PTMA, SLC29A1, TACC2, ZNF44, SPRR2D, CBLN1, RUBCN, MYSM1, BRIX1, KIAA1586, RIPK1, PCIF1, RNF181, SBK1, TANGO2, SYCE2, MATR3, ATXN1, RBM27, WAC,
ZNF331, GSE1, EP400, DNAJC17, MPDU1, RAC3, GYG1, KCNK9, ZNF574, BLMH, KIF20A, MMS19, ZNF778, PKNOX1, PINX1, HSPB6, TMEM209, TP53INP2, RTKN, ARMC9, WDR93, NFATC2IP, EEF1AKMT2, HESX1, FYTTD1,
PAFAH1B3, TULP3, WIPI2, E4F1, IMPG1, STAU2, ARK2N, TNFSF9, C1QL4, NUDT19, MEF2A, ENTR1, PPFIA4, ABHD2, ATAD1, SUGP2, SLC25A11, CNN2, DDB2, TFDP2, UBA52, C4orf36, TARBP1, FCRL3, MRPS18C,
SLC39A3, UBXN7, PACS1, DNAJB11, CRYZL1, PTBP2, STRIP2, D2HGDH, ECPAS, NEIL3, ASPHD1, CEP164, ANTXR1, TMEM54, AGFG1, SLC7A5, LDHA, TMEM167B, RPS15, ACVR1, PBX3, STOX1, ARHGAP23, CAPN12, ERLIN2,
CELF6, CDH1, SERAC1, YWHAH, CWF19L1, C11orf96, ARID4B, GTPBP6, MGAT5, ZNF706, GCAT, BCAM, ADAMTSL5, FNDC3A, HSPA1A, RFX1, SETDB1, SPAG4, HADHA, AFMID, MORC1, PRKRA, TXLNG, RBPJL, LRP5,
FRS3, GTF3A, DUSP28, NDUFA9, ACSL1, GCH1, SLC24A1, FBXO45, RBM19, ANKRD13A, MAK, SLC22A23, TDRKH, CTXN1, FA2H, MRPS30, PFDN6, CDC14B, STAMBP, NABP1, ZNF675, ACHE, IL21R, ENO4, SLC35E2B,
QRSL1, GAD1, RBX1, CNIH3, SLC35B4, UNC13B, STX1B, KAT6B, AZI2, PEX2, HGSNAT, PRRC2B, CENPW, SMAGP, ZNF33A, C8orf58, GET3, ATG5, ARHGEF16, PPIC, RPRD1A, HYKK, DHRS7B, KIZ, GPAT4,
PSPC1, DCBLD1, DNAJA1, DNAJC5, H2AC4, ZSCAN26, CABP1, UBA2, CTNNA1, HCFC1R1, PA2G4, TRMT10C, ZNF816, GGCT, LRRCC1, GINM1, STK35, GLRA1, ZBTB42, C3orf52, CEP112, FGD3, STPG2, PNPT1, BRSK2,
SACK1F, TRAJ22, PSMB7, SPX, AMPD2, TNRC18, NGRN, TMEM115, SNX20, RFC5, OTUD7B, SKP1, SECTM1, GLOD4, ZNF275, SRRM3, DHX38, ZNF587, LARGE2, SSX2IP, RTN4IP1, NENF, GPATCH2, COMMD6, ZUP1,
C10orf71, SUMO3, ANKS6, NR0B2, FAM187A, ESR2, IGF1, ACCS, USP38, ZFYVE28, TMEM165, RHEB, TGDS, FAM50A, PRIM1, ODC1, FSAF1, MAPK12, VMAC, CDK5R1, ANO2, ONECUT3, MYDGF, CDCA3, CLIP1,
CXCL8, TFAP2C, PREPL, CCL25, SDAD1, FAM20B, GATA2, ZSWIM4, COQ5, SLC5A5, STK38, ADD1, ARL13B, INHA, NCAPG2, ZFYVE16, IPPK, TMEM269, EARS2, RFK, IL2RB, ZNF597, TSGA10, HAT1, APOLD1,
BAG3, COPRS, HYAL1, ZRSR2, KLK2, ARHGAP10, TTC38, SPIN2B, CDK4, SGK2, RFLNA, FAHD1, DPH1, GPR137, HDGFL2, PAGR1, ZNF566, FIP1L1, LRIG1, SV2A, MNAT1, SMPD1, FAM227B, WDR97, CBX2,
SERPINC1, RASA4, CENPP, ZNF674, GAR1, CRLF1, MTRES1, ZSWIM8, ITPRIP, SRP14, RHEX, BAG4, ANGPTL6, KCNK13, PPOX, BTBD8, RPL13A, MRGPRE, SPAG1, CKAP2, NHLRC3, ZNF117, PDP2, CC2D1A, RANGAP1,
ADGRA3, FAM168A, IDH3G, DRD1, UBE2Q1, CTSS, SCAI, ZBTB10, PET117, DDX5, ENPP1, LPGAT1, FASTKD1, AMPD1, LANCL2, HRH1, AIFM1, VCPIP1, WDR73, COA6, ZNF580, OLFM1, RETREG3, PLEKHB1, B4GALT4

Transcription factor: HDAC1 (histone deacetylase 1)
